Organism: Canis lupus familiaris
Source: Gene Ontology annotations
Aspect: biological process
Evidence codes: IBA biological aspect of ancestor; IEA electronic annotation

Genes annotated directly (3):
- ADGRF1 (adhesion G protein-coupled receptor F1): involved in, IEA
- ADGRF5 (adhesion G protein-coupled receptor F5): involved in, IEA
- LEP (leptin): involved in, IBA; IEA

Further genes annotated to more specific terms (33):
STBD1, PHKG1, ACADM, GYS1, PYGB, UGP2, ATG2A, ATG2B, PHKB, ATG12, NR1D1, AGL, GYG1, WIPI2, GAA, PYGM, PGM2, EPM2A, WIPI1, NHLRC1, GBE1, WDR45B, ATG3, RB1CC1, PPP1R3C,
PYGL, PHKG2, GYG2, PHKA2, PHKA1, GSK3B, GYS2, PRKAG2

GO term: energy reserve metabolic process
The chemical reactions and pathways by which a cell derives energy from stored compounds such as fats or glycogen.
Identifier: GO:0006112
Synonyms: energy reserve metabolism
Parent terms: is a energy derivation by oxidation of organic compounds
Child terms with annotated genes: glycogen metabolic process (33)
